# toll-like receptor signaling pathway

Organism: Homo sapiens
Source: Harmonizome dataset GO Biological Process Annotations 2015
Set type: biological process

Any series of molecular signals generated as a consequence of binding to a toll-like receptor. Toll-like receptors directly bind pattern motifs from a variety of microbial sources to initiate innate immune response. (Gene Ontology, GO_0002224)

Genes (120):
- HSPD1 (heat shock protein family D (Hsp60) member 1)
- TAB3 (TGF-beta activated kinase 1 (MAP3K7) binding protein 3)
- UBE2D1 (ubiquitin conjugating enzyme E2 D1)
- S100A14 (S100 calcium binding protein A14)
- TRAF3 (TNF receptor associated factor 3)
- PELI1 (pellino E3 ubiquitin protein ligase 1)
- RPS6KA2 (ribosomal protein S6 kinase A2)
- TLR4 (toll like receptor 4)
- TBK1 (TANK binding kinase 1)
- CNPY3 (canopy FGF signaling regulator 3)
- PPP2R5D (protein phosphatase 2 regulatory subunit B'delta)
- PRKCE (protein kinase C epsilon)
- IKBKG (inhibitor of nuclear factor kappa B kinase regulatory subunit gamma)
- BCL10 (BCL10 immune signaling adaptor)
- MAP2K7 (mitogen-activated protein kinase kinase 7)
- TIRAP (TIR domain containing adaptor protein)
- TANK (TRAF family member associated NFKB activator)
- MAP2K1 (mitogen-activated protein kinase kinase 1)
- BIRC2 (baculoviral IAP repeat containing 2)
- MYD88 (MYD88 innate immune signal transduction adaptor)
- TAB2 (TGF-beta activated kinase 1 (MAP3K7) binding protein 2)
- RFTN1 (raftlin, lipid raft linker 1)
- MAP3K7 (mitogen-activated protein kinase kinase kinase 7)
- UBE2D3 (ubiquitin conjugating enzyme E2 D3)
- MAPK9 (mitogen-activated protein kinase 9)
- PIK3AP1 (phosphoinositide-3-kinase adaptor protein 1)
- LBP (lipopolysaccharide binding protein)
- TAB1 (TGF-beta activated kinase 1 (MAP3K7) binding protein 1)
- RPS6KA5 (ribosomal protein S6 kinase A5)
- IRAK4 (interleukin 1 receptor associated kinase 4)
- UNC93B1 (unc-93B1 regulator of TLR signaling)
- TLR2 (toll like receptor 2)
- TNIP3 (TNFAIP3 interacting protein 3)
- CTSS (cathepsin S)
- RELA (RELA proto-oncogene, NF-kB subunit)
- MAP2K2 (mitogen-activated protein kinase kinase 2)
- IRF3 (interferon regulatory factor 3)
- TNIP1 (TNFAIP3 interacting protein 1)
- MAPK11 (mitogen-activated protein kinase 11)
- RIPK1 (receptor interacting serine/threonine kinase 1)
- IRF7 (interferon regulatory factor 7)
- ELK1 (ETS transcription factor ELK1)
- NFKBIA (NFKB inhibitor alpha)
- RPS6KA3 (ribosomal protein S6 kinase A3)
- MAP2K6 (mitogen-activated protein kinase kinase 6)
- UBA52 (ubiquitin A-52 residue ribosomal protein fusion product 1)
- NFKB2 (nuclear factor kappa B subunit 2)
- CTSK (cathepsin K)
- BIRC3 (baculoviral IAP repeat containing 3)
- ITGAM (integrin subunit alpha M)
- FOS (Fos proto-oncogene, AP-1 transcription factor subunit)
- MAPK14 (mitogen-activated protein kinase 14)
- LY96 (lymphocyte antigen 96)
- BTK (Bruton tyrosine kinase)
- PIK3C3 (phosphatidylinositol 3-kinase catalytic subunit type 3)
- ITGB2 (integrin subunit beta 2)
- CREB1 (cAMP responsive element binding protein 1)
- NFKBIB (NFKB inhibitor beta)
- MAPK10 (mitogen-activated protein kinase 10)
- SARM1 (sterile alpha and TIR motif containing 1)
- TRAF6 (TNF receptor associated factor 6)
- LGMN (legumain)
- MAPKAPK3 (MAPK activated protein kinase 3)
- UBC (ubiquitin C)
- NFKB1 (nuclear factor kappa B subunit 1)
- CD36 (CD36 molecule (CD36 blood group))
- MAPK7 (mitogen-activated protein kinase 7)
- PIK3R4 (phosphoinositide-3-kinase regulatory subunit 4)
- DUSP4 (dual specificity phosphatase 4)
- TLR3 (toll like receptor 3)
- TLR10 (toll like receptor 10)
- FADD (Fas associated via death domain)
- TNIP2 (TNFAIP3 interacting protein 2)
- ATF2 (activating transcription factor 2)
- CHUK (component of inhibitor of nuclear factor kappa B kinase complex)
- NOD2 (nucleotide binding oligomerization domain containing 2)
- TLR7 (toll like receptor 7)
- TLR8 (toll like receptor 8)
- RIPK2 (receptor interacting serine/threonine kinase 2)
- MAPK1 (mitogen-activated protein kinase 1)
- MEF2C (myocyte enhancer factor 2C)
- UBE2D2 (ubiquitin conjugating enzyme E2 D2)
- ATF1 (activating transcription factor 1)
- PELI2 (pellino E3 ubiquitin protein ligase family member 2)
- MAPK3 (mitogen-activated protein kinase 3)
- CD14 (CD14 molecule)
- NOD1 (nucleotide binding oligomerization domain containing 1)
- TLR1 (toll like receptor 1)
- MEF2A (myocyte enhancer factor 2A)
- RPS6KA1 (ribosomal protein S6 kinase A1)
- JUN (Jun proto-oncogene, AP-1 transcription factor subunit)
- DUSP3 (dual specificity phosphatase 3)
- RPS27A (ribosomal protein S27a)
- DUSP7 (dual specificity phosphatase 7)
- MAPK8 (mitogen-activated protein kinase 8)
- CTSB (cathepsin B)
- IKBKB (inhibitor of nuclear factor kappa B kinase subunit beta)
- TLR5 (toll like receptor 5)
- UBE2N (ubiquitin conjugating enzyme E2 N)
- TLR9 (toll like receptor 9)
- DUSP6 (dual specificity phosphatase 6)
- TICAM1 (TIR domain containing adaptor molecule 1)
- IRAK1 (interleukin 1 receptor associated kinase 1)
- UBB (ubiquitin B)
- IKBKE (inhibitor of nuclear factor kappa B kinase subunit epsilon)
- TRIL (TLR4 interactor with leucine rich repeats)
- MAPKAPK2 (MAPK activated protein kinase 2)
- MAP3K1 (mitogen-activated protein kinase kinase kinase 1)
- TLR6 (toll like receptor 6)
- IRAK3 (interleukin 1 receptor associated kinase 3)
- IRAK2 (interleukin 1 receptor associated kinase 2)
- CDK1 (cyclin dependent kinase 1)
- MAP2K4 (mitogen-activated protein kinase kinase 4)
- REG3G (regenerating family member 3 gamma)
- CTSL (cathepsin L)
- HSP90B1 (heat shock protein 90 beta family member 1)
- RIPK3 (receptor interacting serine/threonine kinase 3)
- MAP2K3 (mitogen-activated protein kinase kinase 3)
- CASP8 (caspase 8)
- CD86 (CD86 molecule)

Link: http://amigo.geneontology.org/amigo/term/GO:0002224
